# KP-363T

Organism: Homo sapiens
Source: Enrichr library DepMap CRISPR GeneDependency CellLines 2023
Set type: genes whose CRISPR knockout reduces the fitness of a cancer cell line
Resource: https://depmap.org/

Genes (424):
DPH6, FADD, ERAL1, CHMP1A, MED7, ATMIN, MAPK1, ENO1, WARS2, SPNS1, CHTF18, TAF13, GOLGA6L6, METTL1, EARS2, SLC25A5, ADAT3, E2F8, DCTN1, FAM50A, CIP2A, NACA2, CEPT1, TIPRL, EIF4E2,
RELT, THUMPD1, UBB, PEX6, MAPRE1, CCDC144A, TRMT61A, RPIA, TWNK, ZNF273, AQP10, RBBP7, STARD7, PSG2, GLMN, H2AC25, LEMD2, CAND1, ARID2, SYNCRIP, FAM185A, C18ORF21, PIK3R2, RNASEH2A, ZNF680,
C1QBP, SLC2A1, ZNF730, HEATR6, KIF14, ROGDI, CWC25, ELOF1, MRPL3, MRPS25, DNAJA1, RCC1L, DDX1, TMX2, LGALS9, FOSL1, SLC9A1, ARHGAP11A, BIRC6, PDCL3, C9orf78, TIMM8A, CHUK, GOLGA6B, CHD8,
RBM18, CIT, SPICE1, HTT, CDIN1, CAD, LAGE3, UBA6, UBALD2, RGP1, VIPAS39, MXRA7, NDUFB4, RICTOR, VPS53, MRPS27, PRCC, RFK, DPH1, CXCL2, ZNRD2, SPTSSA, ELAVL1, WDR4, GOLGA8M,
MED23, CADM4, SEPHS2, TBC1D28, DUXA, TLN1, POLR1G, FH, MAPKAP1, CLCC1, IPPK, KATNB1, CSDE1, C1QTNF9B, UTP14A, PIK3CA, MPHOSPH8, SDHAF2, KCNN4, TENT4B, RNF103, TEFM, HMCES, TEN1, SMARCD1,
GLRX3, HUS1, DDN, PARP1, PPP2R5C, SDHB, TNNT2, TUSC2, PUS3, CC2D1B, RIF1, ABHD15, QRSL1, DPY19L2, HAPLN2, EIPR1, MRPS28, EAF1, BRD7, CRYGD, CIRSR, HEXIM1, COQ5, KMT2D, COX5B,
ARF1, FOXM1, COX6B1, UFC1, ACSL3, RAB6A, INHBE, TBL1XR1, UBIAD1, UQCRQ, KIF20B, POLQ, BAP1, DPH2, MCPH1, ILK, ZNF91, SLC7A5, LIAS, RHNO1, DHODH, SPATA31A7, FBXO11, MTHFD1, CHCHD5,
GFM2, GOLGA6D, NFYA, RTTN, PFAS, GNPNAT1, TRMT10C, ZCCHC7, PRDX2, VPS16, ATXN10, MRPL28, GATC, TUFM, GET1, ATIC, WWTR1, SETDB1, SUGP2, RRAGC, MCMBP, GPAT2, MRPS7, OR7C2, APEX2,
GART, STAMBP, KRTAP5-1, COASY, KDM8, KRABD5, OR7G2, NDE1, MGAT1, FPGS, PPCDC, KHSRP, DYNC1LI1, ACACA, MAP2K1, CD276, ORM1, PARS2, FAF2, ADSS2, LIG1, DCP2, DSCC1, SDHA, DCPS,
TLK1, CMTR2, TOR2A, GOLGA8R, CASC3, FAR2, HECTD1, NSMCE1, UFM1, TPRKB, TRIM43, NUTM2A, MRPL58, RNF31, IMMT, SLC16A5, NIBAN2, IKBKG, PRRC2A, KCNIP3, DPM2, CENPP, SOWAHC, SLC25A26, PDCD6,
ADAT2, DDX28, UFL1, RAB10, CDC25B, LUC7L2, ZNF468, ORC3, VCPIP1, CHTF8, ZNF217, ODR4, LGALS9B, EFR3A, CNN2, ZFP91, WDR73, ATM, RNF168, PGM3, FKBP1A, UNC50, PTK2, BRI3, MED24,
MT2A, LAMTOR1, DHX30, SCG5, PRAMEF20, FLCN, FLII, NSMCE2, TTLL11, NDUFS2, SCNM1, RABIF, TADA3, GOLGA8N, CTC1, PCNT, NAA35, TEKT4, RNASEH2C, NASP, REV3L, AIFM1, PHF12, TUBB4B, HIKESHI,
IDH3A, POC1A, ENPP7, VPS52, RELA, HOXD11, NAMPT, WRAP73, HNRNPA2B1, TSLIG3C, RRAGA, MRPS35, ANKRD11, ASF1B, PTDSS1, EDC4, COXFA4, TRIR, HAPSTR1, PDZK1, CCDC137, CAMLG, ASPM, ANP32E, MIMS1,
TEDC2, BRD2, UBE2V1, MORC2, CEP44, AARS2, AMBRA1, TNPO1, STN1, PRAMEF18, HEATR3, RSAD1, EMC4, PTBP1, POLG2, MRPS17, USP18, TXNRD1, SIGLEC11, MAP3K7, CYB5B, PITRM1, DLST, TSLIG3B, CCDC77,
TUBD1, OXSM, GEN1, DMXL2, ANKRD49, ARPP19, PDCD5, CLPX, TMSB10, TSPYL5, NDUFA13, HSD17B10, MIPEP, TUBE1, VCL, MRPL47, CMC1, OR10H5, MRPL23, POM121, FOXK1, METTL17, GATB, SIMC1, PRORP,
VEZT, CREBBP, FAHD2A, KEAP1, RTRAF, PFDN4, AKT1, MSL1, AHCYL1, PCM1, NRDC, IQGAP1, TEDC1, VPS36, BRAT1, UBE2S, HNRNPA1L2, PDE12, CCS, JUNB, RNF40, EXOC7, TIAL1, CRK, COQ7,
SURF4, BET1, UBA5, XRCC1, FUBP1, C1D, GPS2, DPM3, RASA4, BRAF, UMPS, INS, DNLZ, ZNF98, MRE11, LAMTOR4, SLC39A10, TRAF6, MUC20, CNOT7, ISCA1, PTTG1, LSM12, FZR1
